ceramide transfer activity
Mus musculus, Gene Ontology annotations

Removes a ceramide from a membrane or a monolayer lipid particle, transports it through the aqueous phase while protected in a hydrophobic pocket, and brings it to an acceptor membrane or lipid particle.

Identifier: GO:0120017
Synonyms: ceramide carrier activity
Parent terms: is a sphingolipid transfer activity
Child terms with annotated genes: cerebroside transfer activity (2); ceramide 1-phosphate transfer activity (5)
Aspect: molecular function
Evidence codes: IBA biological aspect of ancestor; ISO sequence orthology; ISS sequence or structural similarity

Genes annotated directly (1):
- Cert1 (ceramide transporter 1): enables, ISS; ISO

Genes annotated directly: enables, IBA (5):
Pheta1, Pheta2, Plekha3, Plekhj1, Pltp

Further genes annotated to more specific terms (5):
Mttp Gltp Plekha8 Gltpd2 Cptp
